# RFX3 (regulatory factor X3)

Organism: Homo sapiens
Source: ChEA3 tissue library, pancreas
Content: genes co-expressed with the factor in samples of this tissue

Co-expressed genes (300):
CXXC4 LRCH2 SMAD5 ELAPOR2 SIM1 CFAP91 KCNT2 PROX1 SEC24A GCNT1 MYEF2 AGPAT4 MAML3 KIAA0232 ZNF516 GMNC KIAA1958 MAP2K4 CDH10 ZMYM2 USP9X ODAD4 DNAI1 FNBP1L RAB3B
ABHD17B TDRP ZNF711 ADGRV1 HIPK1 CAMK2D BBS9 TNKS LCA5 IQUB BTBD3 PLXNC1 MAPK10 LIG4 FGF14 SPOPL TP53INP1 GPRIN3 RNF111 TBL1X PRKAB2 TP53BP1 PLCL1 SESN3 APPL2
ZDBF2 DTNA GTF2IP1 RSBN1 ZNF197 SALL2 N4BP2 LCORL DOP1A SP4 KDM4C LCOR CERKL RICTOR BRAF ZBTB10 HECTD2 FRS2 SETBP1 PLPPR1 CERT1 FAM184A DMXL1 RAPGEF4 KAT6A
PTPRD RAB33B SOX5 NCAM1 DACH1 DCC DPP10 CFAP210 TCP11X2 DSP KIF1B ZNF518B AFF1 PRKD3 RNF150 RYBP PTPRT LRRC4 GRIN3A PRR14L DENND4A RLF CDC14A LRBA HELZ
PHTF1 SATB1 OVGP1 TIAM1 PPP1R3B ZRANB1 JARID2 CACNB2 TET2 INPP5F TXNDC16 DCX SNX25 DNAJC27 TTC21B PCDHB5 ATF2 VEZF1 CAPN7 ABCB4 MANBA WDFY3 ELL2 PTH2R GAB1
YPEL2 AFF4 ZNF608 ZBTB21 ZNF510 MEIS1 ARMH4 ZIK1 EPB41L5 JAKMIP2 PIK3C2A CSNK1G1 IGSF1 DRC1 LYSMD3 DNAH7 MARCKS ZBBX ZNF606 CDH12 USP34 TCP11X1 PLCH1 EFNB3 GREB1
SCN3A FAM120B SRSF12 PTAR1 ZNF134 SMARCA5 GTF2IP4 TENT5A PHF3 PBRM1 EAF1 XRN1 MOB1B KLHL24 DPP4 TNKS2 GRK3 TRIM23 ZNF24 A1CF GCH1 TBC1D9 VPS13A KLF12 ANKRD17
LIN7A SMAD4 CNTN3 ATXN7L3B CHD6 ARID2 RCAN3 CTNND2 FRY SENP6 STX12 GRIA2 SEZ6L EYA3 EPB41L3 ATF3 RELCH LRP6 PPP4R4 STAT4 PPM1L MAP9 SEC24B RNF141 TSPYL3
TLCD4 GALNT13 TMEM263 MAP4K5 IREB2 MAPK8 PCM1 PLAG1 PDK3 SLC18A2 CDO1 MAPK4 HBP1 TTC3 CBX5 UBE2D3 WDR48 RUNX1T1 AGFG1 SESN1 ZNF649 KCNH7 STXBP5L PTBP3 CFAP47
SENP7 DENND4C GPR50 NLK PCDHA10 PKIA ZNF398 ZKSCAN2 MYO16 ZNF451 GYG2 FSD1L RP11-382A20.3 MPDZ CASTOR2 TMEM170B MAP3K4 RANBP2 DYRK2 MAP3K19 SNX13 ARFGEF3 KDM6A NRIP1 TRIM33
ACVR2B SERPINA11 TRIM24 NR2C2 F7 NDNF METTL14 TDRD7 ZNF204P DAB1 MAST4 KIF5C TOX MYH10 SLAIN1 HERC1 CRKL MCC WAC LRP2BP ZNF658 PJA2 RAB30 RPS6KA3 SCYL2
ELF2 ZBTB6 INO80D TF KCNAB1 ZBTB34 LONRF1 MED13 ENPP2 CLCN5 GNAI1 CNOT4 AMOT GPATCH2L AFF2 CBLL1 PRKAR1A MEX3C GLCCI1 KCTD12 HIPK2 FAM167A LHFPL1 SGMS1 C5
